Organism: Homo sapiens
Source: Enrichr library Jensen TISSUES (part 1 of 4)
Set type: genes or proteins expressed in a tissue or cell type
Resource: http://tissues.jensenlab.org/

Genes (12167):
AGTPBP1, SNRNP27, UGCG, LYPLA2, ADAMDEC1, OLA1, MTG1, FDX1, PDCD2, GAL, LGALS3, RABEPK, STAM, TMEM106A, SERINC2, LCA5, PITPNB, ACAT2, RRP8, ZFYVE16, IDH3B, CGREF1, SCAPER, PYGO1, CABLES2,
PPP4R2, FAM216A, LHFPL2, ZNF442, SUPT16H, UBP1, BAX, MED28, RFTN1, ARHGEF37, PSMD14, ZSWIM7, A6NFM0, PARP6, TDG, PCNT, RASA4, BUD13, SQSTM1, DENND4B, BRF2, LPCAT2, MGLL, ADAMTSL1, H2BC13,
PDGFB, EAPP, TMPRSS4, UBE2O, ABTB1, ZNF841, CLCN5, MRPS18B, CLDND1, RAB39B, DGUOK, CMIP, BLTP3B, TP53, CRPPA, CD8A, MCF2, ARHGAP29, HEATR3, ATPAF2, BPGM, CCNB2, MRPL9, SNAPC2, SCGB2A2,
APOO, HECW2, VTI1B, SKAP2, STAT1, CXorf38, ZNF555, TREM1, NIPAL2, HUS1, TRAPPC6A, MBD3L2, PCSK1N, UBE4A, YTHDF1, XYLT2, RPL9, CHD9, ATRAID, WDR18, CHAMP1, NOSTRIN, LSM5, ZNF318, BCAR1,
KCNJ8, GPSM3, ALDOA, ERBIN, SH3KBP1, VAMP2, WIPF1, ARHGAP12, ZC4H2, STC1, IRS2, NOC3L, TP53BP1, PIGK, ETS2, ZNF48, B3GNT4, PSMB5, RGPD8, LRPPRC, NARS2, KLF3, MYD88, SMARCA1, SRSF10,
SLC18A2, SREBF2, IL18BP, HOXB9, RTL8B, XPNPEP1, C2orf76, C1orf216, DORIP1, ZNF33A, LILRB2, MEIS1, GOLIM4, IL11RA, SMC6, MED7, SART1, ZNF135, SH2B3, SCOC, IL6R, ZNF479, EBP, LDLRAP1, SNAPC3,
SAMM50, ZGPAT, PPT1, PTGDS, PZP, C4orf33, UBE2L3, ZC3H7A, PDK1, MTHFD2L, RPS3, RBFA, ADSS2, NT5E, NDUFAF1, WDR13, ABCB1, RPL7A, HYPK, FAM199X, SSH2, MPZL2, UPF3A, CSTF2, TSC22D4,
ZNF644, MGAT4B, NPEPL1, TGOLN2, COTL1, PIP5K1B, MS4A2, ACP2, NAA15, TAS2R13, NOSIP, SLC25A51, NMBR, PCCA, RPRD2, TRIP10, BORCS5, ZCRB1, PPIL2, STXBP5, DHODH, C1orf226, CKMT2, LZTS2, PCBD1,
TRUB1, INPP5K, IBA57, CENPA, ECT2, FBXO36, PLIN2, NEGR1, THEMIS2, RBCK1, ABRAXAS2, MMRN2, SLC39A6, APH1A, IVD, RNF149, RABEP2, SYDE1, PELI1, ZNF175, BPNT1, DDAH2, RRM1, RBPJ, COG5,
MCUR1, GGNBP2, PEG10, RTKN, SUV39H1, TP53RK, ZNF75A, PLOD1, ABAT, IGIP, RPS11, ATF4, SNTG2, CD3D, EGR3, NEDD4L, GZMA, C16orf89, KRCC1, FAM174A, POLR2K, CDC42EP5, YS003, EPB41L4A, OR5A1,
IL3RA, F2RL3, SAFB2, PARP11, PCDHB12, HEBP1, PDLIM3, LATS1, GBE1, FEN1, SLC50A1, GLUL, NKX2-4, DDX24, CANX, NUDT13, SEPTIN11, UBL7, YBX3, PYHIN1, CRAMP1, ABCA10, FBRS, RASA3, CYB5R3,
KMT5B, RBM23, CSF1, NOAZFP, PLGLB1, CCDC183, RPA1, HCFC1R1, CTTN, STON1, TMEM167B, PDCD10, PIK3C2B, FBL, PPFIBP1, TAPBP, NCKAP1, KPNA1, DCAF11, BTD, PPA2, AURKAIP1, CCT4, ATR, SMYD4,
RNF169, HLA-F, CA11, TAGAP, SP100, CEP70, C9orf78, FKSG49, GREB1L, PF4V1, C1orf35, RNF212, IRGQ, C1QTNF7, MAP3K6, ZBED5, SDHA, TFG, PAN2, CBLL1, HINT1, GPR65, HBG1, CORO2B, MRFAP1,
IFTAP, HLA-DPB1, ALS2CL, DPP8, GTF2E2, ARNT, ZSCAN23, RIPK1, CUL4A, MAST2, CLTA, RALGAPA2, TIPE1, TRIM25, DTL, LPAR1, NLGN4Y, MYO5A, MDM4, TMBIM6, ANXA2, NDN, RABL6, SELENOI, RPL30,
GLIPR1L1, TRAPPC8, TTC28, PLEKHG5, UTP15, S100A4, ZNF714, HS3ST1, MYOC, RHEX, MRPL47, MET, DHX33, PREX2, FOXO3, SUMO2, SEL1L3, DOCK5, YWHAE, LPAR6, EHF, SLC46A3, BRCA1, PLCL1, RAD21,
CCDC85A, ZNF571, UGGT2, SALL1, SPTA1, PRDM10, GPRASP1, SUN2, IFNGR1, NUP205, LILRB5, TRIM22, WBP4, TMT1A, RPS14, PER1, SUCLG2, UBE2V1, NOTCH2, PPIP5K2, TMEM62, SLC2A14, GALNT11, VARS2, ATG4C,
LY6E, CCDC88C, NFAM1, RUSF1, SNX1, NSMCE3, TJP1, C10orf71, CERK, COL25A1, GMEB1, MSX1, MCL1, HOXA10, TBC1D22A, RPIA, HDAC10, ALOX5AP, PAPSS1, SYNPO2L, GPATCH1, EXT2, FAM241A, GPA33, PARS2,
RPAP1, CLIC2, HMGN5, CDK5RAP3, PTS, POGZ, MIS18BP1, ZNF141, DISP1, MVD, CLSPN, VRK1, KANK4, XPO6, GABBR1, ZNF12, SERPINB6, PLEKHA6, ZFAND4, LRRC23, GTF3C4, PLXNA2, CSE1L, ZNF616, TBL1X,
HOXC10, GKAP1, PCDHB16, CYP39A1, HOXD1, KLHL30, B4GALT7, TES, PTX3, C11orf68, SMN1, SURF4, TRPA1, RAD51AP1, SLC26A2, NDUFS7, CCNB1IP1, ZNF212, TRPM7, TRIP11, FEZ2, RBM12B, GUCY1B1, TWSG1, COG8,
SLC35E2A, CTSK, GOLGA1, USP45, STARD9, CSF3R, UBR3, EEIG1, PDHA1, ICMT, SV2B, RERE, FAABTP, SNRPG, NEK6, AK1, RNF186, LNPEP, POLN, TMSB4X, SPOP, SCN4A, PIK3CD, ITGAL, TSHZ3,
ZNF566, RAD51, RRM2B, SP110, CASP6, HOXA4, SLC5A6, CDKAL1, VASH1, RNF122, MAEA, CD28, HMGCS1, FYCO1, PCNA, SYCP3, NINL, DPY19L4, ARRDC4, CD163L1, TRIM41, FIP1L1, AHSA2P, BTF3, TST,
TM2D2, KLHDC10, TUBG2, KLK3, BLVRB, TGDS, BCKDHA, KBTBD6, XPO7, TNFRSF10B, HIVEP3, PTGES3, THOC7, ZBTB11, FOXN4, IGFBP4, ANXA3, HTATSF1, SLC25A16, SLC9A8, CCNK, UQCC5, USP25, TENT4A, ZNF573,
ZNF543, TARDBP, AMER2, NMT2, SF3A3, EIF4G3, AQP7, TIGD2, AEBP2, SLC27A1, TWF2, LMO7, IREB2, NFXL1, IQSEC1, TRRAP, MEIS2, TBC1D16, OSCP1, C14orf132, ZNF768, RPA4, POTEI, SF3B3, L3MBTL3,
PDCL3, ARSD, AGAP1, CLEC16A, ARMC8, PIR, STC2, EMILIN1, DYNC2I2, TWF1, DVL3, ZNF420, ZNF230, CREBZF, PAFAH1B2, MMRN1, COPG2, PSAT1, KLHL8, RBBP4, CCDC93, MTPN, TYK2, PACC1, DPM2,
METTL5, CNKSR3, PANX1, DCAF8, TMEM109, SEPTIN10, SV2C, USP7, RCCD1, SRP54, PKP1, FOXK2, DYNC1LI1, PPP4R1L, GSS, NR1D1, LIMK2, BTBD9, HMGCS2, C1QL3, MDK, PAAF1, LAIR2, D2HGDH, LRRC8D,
BLOC1S2, TRMT13, GOLT1B, NDUFAF8, SGCA, HYOU1, PRADC1, SSH1, PHLDA1, PCOLCE2, ITPRID2, SSX2IP, ATAD5, CNOT12, CD151, RNF11, DYRK1B, SUSD1, PMPCB, SLC22A17, ANKRD13A, CHAF1B, MST1, MCRS1, ARMC1,
MAFG, CENPO, SEC31B, NPY1R, ZNF449, IL17D, GADD45A, SHPK, SCFD2, MGP, CDHR2, PNPT1, NECTIN3, PIK3C2A, GAK, NOP58, GABPB2, AGPS, UBL3, PRPF4, ADAMTS5, ANXA7, KATNB1, WBP2, GPRASP2,
CACNB3, ISG15, EBPL, VGF, APIP, OTUD5, NEK1, WDR12, GCSAM, GYPE, TCP11L2, GTF3C3, SPACA9, IRF2BP2, SEC11A, SHPRH, UBE3C, OXNAD1, SRC, NUBP2, USF3, BICD2, TTLL7, GNRHR2, MT1X,
ZCCHC10, PHKB, C14orf119, PI4KB, ROCK2, THBS1, CDKN3, ELOA, PGPEP1, JRKL, PDZD11, DCAF1, P2RY8, ZDHHC8, RPL38, COQ2, ALDH1L1, RASA1, ATOH7, PDGFC, AGAP4, EVC2, ITM2C, MATK, TP53INP2,
FIBP, CMPK2, TASOR, SPOCK1, ALG5, CEP68, BZW1, ABCA2, LAIR1, PRAF2, TOMM6, ENDOD1, SLC25A13, CAMKMT, TTC8, SENP2, NAA35, TNFSF9, KCNK6, ATP1B2, GATAD2B, SPCS1, CSF2RA, HOXD11, ATP6V1G2,
RPS21, NUB1, PAIP2B, NGRN, MANSC1, APOE, PRMT9, AMN, MFHAS1, LCOR, INIP, NARS1, CHIT1, ITPKB, GOLPH3L, PRX, TDRD7, RALY, GABRB2, DDIT4, DNAJA3, BUD23, RABL3, SP1, LYRM7,
DYNLT3, ZNF439, ARHGAP10, KXD1, EPHX2, DES, SIX4, MRPL27, GM2A, CACTIN, MOXD1, SETD9, PPP1R26, SURF2, SLC7A14, STAG2, ATP5MC2, PIEZO2, DAG1, CDC25B, GALNT16, GORAB, CRTC2, SLC35E3, CLCA2,
COX8A, OMD, DNAJC5, ZNF783, DET1, ZNF740, ATL1, EYA3, ETFA, PPTC7, SBNO2, RHCE, PAICS, UPF2, UBE2G1, DHX15, XAB2, TENT4B, NRP1, EIF3L, CREBRF, CEMIP2, SDR42E2, DLEU2L, SOX10,
ZNF382, CNOT1, HASPIN, HS6ST1, ZNF468, ACYP2, ATP6V1C2, ZNF226, ETV6, LRRC8C, ACSL3, UTP23, NPR2, RAD18, SLFN13, MRPS25, AKR1E2, HSPBAP1, NEDD4, MFNG, MAP3K8, PVR, PDGFRA, ILRUN, TRIM73,
TMEM120B, KITLG, POLR1F, SLC25A18, THOC2, FNDC1, MYO1B, MMACHC, BLNK, ST3GAL3, POLK, TRUB2, HSPA1L, USP8, CPA2, C22orf39, PIAS1, TADA1, TMEM258, IFT38, NUP210, GBP3, IP6K1, NID1, RBM39,
HACD4, CHST12, HYAL2, CD9, ENTPD1, SH3BGRL2, SLFN12L, SNRPC, WDR55, PIN4, TM9SF1, STEAP1, ARMCX3, GJA4, CAMTA1, LAT, COMT, TBCC, BGLAP, FASTK, ATXN10, RNF217, JUN, POLR1A, DIAPH3,
RAB11FIP3, SRM, EGFL6, RBL1, ZRANB3, OLFM4, TMEM209, ERBB2, PFKL, PHF20, RSBN1, MTMR4, ZNF100, ZSWIM1, IFITM1, CSGALNACT2, CHMP7, EFHD2, NDC80, ATIC, LMAN1, KDM5D, CEP162, RCE1, SAE1,
MTF2, FMO4, SPRED1, ADK, WDR74, RARS2, FMNL3, SNRPA1, CIDEA, IPO11, MCEMP1, EIF6, FAM228B, SDC3, PCBP2, DDI2, SEPHS2, PEX11B, ELAC2, REG1A, TTC14, RANGAP1, RNASE1, KIT, MUSTN1,
DUS2, SNCG, PRRX1, MAPK7, TENM4, POLR1E, PTPN3, GSAP, DARS1, AHCYL1, CRELD1, NVL, NFKBIE, FRYL, PTGES3L-AARSD1, SGTB, ZNF606, ABCG1, CCDC85B, ZFP3, ARHGDIB, ZXDB, ATP2A2, MAFK, IFIT3,
MRPL15, NUFIP2, SNRNP35, CDADC1, FAM193B, BANP, IKZF3, ANKZF1, DSC2, USP14, LRP10, SFT2D1, NR4A2, ODC1, BFSP1, CALCOCO1, ERP44, TEX2, STEAP4, ANO2, BOC, TRAPPC2L, DDX60, VPS50, SNX21,
DCN, TIFA, SLC66A2, GALC, PLCB4, MC5R, PRPF8, VIM, PRKACB, NUDCD3, LARP4, SAP18, MMD, ALDH2, PPP2R5D, OSBPL5, RCBTB2, ANAPC4, DIPK2B, ARL6IP1, BTBD3, MRNIP, EHBP1L1, VKORC1, SENP1,
NSL1, TNFSF11, ALPK3, ZFAT, UBE2R2, MED20, ZBTB20, ZC3H12D, GLS, CENPF, CPM, MED25, TLCD2, IBTK, NUDT14, NUP155, CDR2, GSTM5, CNN2, KRT35, PLIN4, C6orf163, GNA11, NFE2L3, MISO1,
CCDC169, KLF10, TIMM22, CEACAM1, DCXR, AGO4, ZFR, SCAF8, PRELID1, SLC7A1, MAN2B1, CCT8, PGAM1, HDX, GOLGA6L1, MXD3, KCNJ13, CYSTM1, TOMM20L, ZMYM4, POGK, PIK3R5, COX18, CYB5A, TMEM60,
CACHD1, F3, LAMP2, KLRD1, CTDSP1, RFXANK, TXLNA, BMP5, KMT2C, PLEKHH1, HELQ, GOLGA5, LRRK2, RSRC1, THNSL2, FLOT2, FCGR2B, SPTY2D1, MYH8, CFI, RMND1, RPL6, TRIM35, TM4SF19, GNPTG,
H2AJ, PRR3, RAD50, ARHGEF38, UQCRFS1, KIFBP, CPEB3, RUFY3, KIFC3, BCL9L, EPB41, DPRX, ABCA3, CEACAM19, DSG2, PARP8, TMED8, USP30, RNF114, H4C16, PTK2, IFI27L2, EPHX1, PDE6A, APOBEC3G,
LRP6, SLC17A7, DHX9, THAP1, FLCN, BAG3, ADAM33, CXCL2, ACTR8, EMC9, ZNF624, SAT2, PLEKHF1, PCTP, SECISBP2L, PCDHGC4, MYO18A, GATD3, SLX9, TRAM2, OIP5, AP2B1, TUBB2A, ADCY4, CCZ1,
CA12, PTPRG, SLCO4A1, KIFAP3, DDX46, TMUB1, ZNF436, ZNF160, OSBPL7, RAB3C, EGLN1, MTCH1, GRID1, ZNF689, C1QB, IFT52, CCDC159, PLAAT4, SLITRK1, CPNE1, RPS6KA3, POLL, ZNF395, RAPGEFL1, USP12,
RAB4BP, FAM3B, TRAPPC9, FLAD1, INTS10, NME6, HOXD9, FITM2, FAHD1, GCC1, SSBP1, FAM180B, ALB, UBE2S, TTC9C, ACADM, STING1, TCEAL2, CCDC90B, MUS81, TPGS2, ZSCAN32, ZNF501, TTLL1, LPIN2,
FLYWCH2, BRICD5, KMT2D, UTF1, NCBP3, GRK5, SMC4, TTC13, SIRT5, LEPROTL1, DMTF1, DHRS12, MRPL16, GIPC2, CDS2, FNBP4, TPD52L2, ANAPC2, CHORDC1, EPS15L1, DECR2, SRPK2, EMC7, PUM2, EYA2,
FCGR3A, MRPL3, ECM2, CNTROB, PDCL, NINJ2, ARL5A, MAU2, TSPYL5, KRT20, ATG2B, RPS24, ANKRD30A, NUP160, NIPA1, PPM1H, SVIL, EIF4A3, TRPC4AP, KCTD17, LFNG, CXCR6, HTRA1, CYB5R4, CCDC186,
JAM2, MYCBP, VCF2, SSRP1, FOLR3, LARP1B, QSOX2, AKT1S1, SNRPB, TMEM126A, KSR1, LTN1, UTP11, AFAP1L1, ZEB2, RSPO3, CSTF3, CCDC126, ATP1B3, ZNF597, AIP, AMT, SCUBE2, KIAA0753, NDST1,
H2BC14, CALHM2, MFN1, BMI1, ITGA1, PWWP2A, SNX10, RNF44, MEN1, ZW10, PIK3R2, GARIN2, MRPS12, CD96, SCIMP, SFSWAP, PTPRA, METTL15, ARRDC1, TCEAL7, EXTL2, CDC34, NUMBL, ROM1, ST7-OT4,
PSEN2, NLRP1, LHFPL6, SEM1, MID2, C1orf198, MYH4, CAVIN2, POLR2E, HOMER1, ANKRA2, SLC20A2, ZFP69, LAMB1, PPDPFL, EML3, DHRS7B, ZFPM1, ID4, GLTP, METTL8, CHURC1-FNTB, SBF1, SPATA6, NRSN2,
AMY2B, SRPX, SRP19, GNB4, DEK, ZNF470, MPPE1, SPESP1, PSMB10, DDIT3, THAP12, ZNF34, FUBP3, RBM14, PRXL2C, AUTS2, ZMYM6, TBC1D10C, HDC, LLPH, ECPAS, SNX24, NKX2-3, LMBR1L, TMCC3,
PDIA6, SMARCC2, IQCN, ZDHHC5, CCN1, CAPRIN2, NPPB, WDR81, UBD, ARHGEF9, ZFP14, EDC4, ZNF622, AGO1, ZNF254, KCTD20, HCFC2, NAA40, STK38, ANPEP, JADE3, RPL36, LETM1, MAK16, CTTNBP2NL,
RNPEP, TAS2R19, RHOT1, ERI3, ACAT1, ZNF443, ZNF343, ETNK1, CHEK1, MACC1, HINFP, PLA2G1B, LRCH3, SP2, MYL7, WDR35, RIOX2, PSMD8, SUCNR1, PLXND1, WDR75, FAIM, SLC36A2, STAT6, FZD6,
CEPT1, SLC24A3, PLS1, ARMCX6, GOLGA3, PSMA1, PSMB1, SORBS3, GSTO1, SCNN1B, PDHX, CAP2, ZNF232, BBC3, RESF1, TTYH2, CTBP1, PARP15, H3-3B, RCOR3, CBL, SHB, VMA22, FAM32A, PURA,
MLLT10, CRIP1, CLCC1, TMEM216, XRCC5, FAM174B, FHIT, RELL1, FAT1, SLC19A2, MED30, YARS2, NRN1, TMEM14A, NMNAT2, KM-PA-2, LRRC1, RPL13A, RFLNB, RBM27, TOLLIP, NDUFA12, NTPCR, POLG, POPDC2,
RAB8A, NAPRT, PPP1R3D, TRAF4, EXOG, FUZ, ORC4, POLR1C, COPZ2, CCDC57, PCDHB4, BDH1, PDS5A, CYTH2, MPHOSPH8, ZPR1, BRF1, TAF11, PDE9A, CBX5, ARHGEF5, GATM, UBLCP1, LRRC70, MXRA5,
GIMAP4, GAPDH, AAMDC, QRICH1, SLC35G2, FCN1, CD99, TJP2, NSUN2, IQSEC2, MGRN1, NDUFAF6, MID1IP1, C1orf174, ISY1, FAM149B1, COX4I1, RNF125, CCL19, NDUFS3, NUSAP1, SDHAF4, DDR2, PPP1R14C, PRPF18,
CDC6, GSN, DPEP1, ZCCHC7, DHX38, CCT2, CACNA1C, LIAS, DCTPP1, SHKBP1, TNNI2, CLEC11A, PIK3R3, EMP3, KCNN4, ZFP90, GCLM, ZNF248, BCAS4, DPY19L1, FAR1, KYNU, PPP6R3, NDUFS5, TAB1,
LGALS9, GLRX, POC1B, ANXA6, SLC39A1, ZNF598, MFN2, C1orf115, APOBEC3D, GPBP1L1, ZNF224, RNF34, ZNF83, RNF135, FAM47E, PRR16, PIBF1, KDELR2, ATP6V1G1, POGLUT3, TFRC, PAXBP1, L3HYPDH, H4C5, SLC6A8,
NOP56, TRDN, PDPN, FAAP20, LRP1, BEND5, KDM1B, UBE3D, MOAP1, POLR2A, TRHDE, POLR3D, EEF2, XRCC6, LZIC, MYL1, GRINA, TMED2, DDX52, CCDC40, TMED9, TNFRSF10A, ZNF268, DCUN1D3, C19orf44,
PHF3, PPP6C, PKN2, JHY, LITAF, ACY1, HM13, PINK1, TMEM69, C19orf18, DCTN4, TMC8, KCNK2, FXR2, SOX4, PSMC6, NFYA, SERPINH1, SGSH, CRCP, PRCC, MRM2, CREM, PCDH1, ATP2B1,
ASB6, SYNCRIP, UNG, FAM114A2, PRRG1, TXNDC16, RBBP5, PAFAH1B1, ABCB5, C2orf69, CREB3, SNCAIP, AIG1, COA6, ZC3H12A, LSR, ANGPTL1, ARL17B, TTL, DHRS7, YAE1, RNF19B, UTP14C, SRSF7, IDH3A,
IRAK1BP1, ARL8B, STX2, RALGDS, MGAT4A, XRRA1, RPRD1A, FGF13, PRPF19, HRC, TBC1D13, PLAAT3, ARHGAP44, PAGE1, HSDL2, KIF16B, PI16, DUSP3, LUC7L, ADRA2B, PDE4D, TSLIG2, MTA1, MDH1, KANK1,
WASH6P, KIF27, UBXN4, DBT, TPT1, DRAXIN, CCDC121, H2BC21, RIPK2, APEH, APOBR, TNRC6B, MARK4, CTH, NDUFB9, KCTD9, CLDN7, MPDZ, ENC1, KDM6B, CADM1, RPL11, RIPK3, BLK, FMO2,
NUDT22, TBX5, AMIGO2, C1R, ADAMTSL3, ZNF614, TMEM231, RNF139, PCGF2, CCRL2, AFTPH, PLVAP, NF1, GRK2, DPAGT1, OGFRL1, SPRR1A, SLC19A3, ST3GAL2, KHDC4, FBN2, ADRA1A, EVA1C, SLC39A4, COASY,
ZDHHC7, TRPS1, MYORG, MIF, AMD1, IL20RB, DESI2, VEGFC, ITGBL1, CKB, PIANP, POLE3, CHMP5, CERT1, ASXL1, GLYCTK, ALDOB, FLYWCH1, MDC1, STAT5B, RILPL1, ACADS, UGT1A4, AMPD3, PSMB7,
TAF1, LRRC41, GALNT12, MGAT5, ATAD2, RBBP6, SOBP, SLC2A3, HAUS3, HSPA4L, CFAP97, SND1, CD200, MAP3K7, ZNF91, ATL2, NDRG1, SLC39A14, HLA-DRA, TMED1, LDOC1, NDFIP1, DDX3X, PRPF40A, ARHGEF1,
NANS, CMKLR1, SVBP, NHEJ1, ARHGAP28, RAB3GAP2, ABHD17C, RNF181, RSPH3, ITM2A, ELP3, COQ8B, EDEM2, MNS1, DNAI4, DNMT3A, HNRNPAB, XPO5, PAQR3, ZFAND2A, RNF180, PARD3B, BOK, PARP12, PSME1,
OLFML2A, RAI14, RAPGEF5, NSD3, CDK2, BROX, NEIL1, BIN1, FAF1, ARPC5L, ZNF580, STK32B, RNF146, CAND1, ZNF423, ZNF433, METTL2A, HGFAC, TNPO3, ANGPT1, TRIM32, ISOC2, NAALADL2, RGCC, NBPF20,
ZKSCAN7, CDKN2C, PGR, TMEM80, NSDHL, RNF19A, DDX21, NDUFA2, LHPP, SULF2, VCAM1, RO60, TSN, KRT19, RBMX2, RFX7, RGS2, LIN28A, HNRNPK, MADCAM1, PGGHG, RNF215, ITPK1, COX6B1, USP4,
SNED1, DNAJB2, MNDA, ARHGAP20, YWHAH, DENND5B, NRCAM, DDX50, TACR2, GNB1L, ADAM32, B3GAT3, HSD11B1, PHAX, VPREB3, COL1A1, IFIT1, SNAPIN, PLEKHH2, ZNF329, FCMR, RDH14, CYP20A1, ZNF589, XRN2,
SFR1, AFF1, ISYNA1, AFF3, SET, BCAR3, CLINT1, MPI, ZNF14, SLC25A19, ERC1, ALDH7A1, MED17, NFYB, SDE2, C1orf54, H2AC21, SEMA3F, PANK3, TRIM52, CTCF, FOXP4, SATB2, ZNF75D, MRPL18,
NRDE2, TRMU, SLFN12, RGMA, BCL2L13, PADI2, SALL4, LEPROT, PIP5K1C, CNOT2, ZNF41, SETD5, KIAA0825, ABCD4, ARF5, SGMS1, ZBTB34, GPX8, ANKRD28, DEFB114, UBTF, GTF3A, RPP38, B4GALT2, DHRSX,
LMCD1, ZNF337, E9PAM4, NME9, AGAP10P, NKTR, RYK, PCOLCE, BRAP, AMMECR1, KRTAP4-3, CYBB, LRRK1, MTF1, NDUFB8, RAB7A, BTNL8, METTL2B, SCCPDH, ESCO2, RBM7, BRWD1, CUL7, DNASE1L3, SUB1,
MRPL36, SLC25A33, NUP50, PPP1R15B, NR1D2, H2AX, COL1A2, EXOSC3, MGAT2, RPS6KA1, ACBD5, CDRT4, TRAK1, AP3D1, ARCN1, MAP2K6, NSMF, GINS1, FAH, DEFB104B, PHF11, CLIP3, C3orf38, ZNF652, PPP1R7,
SDF2, PRR30, ZNF180, INTS13, FST, NOP10, EPHB2, ANKRD52, MAP3K5, UNC13B, INO80B, CYB561, ERN2, ZNF354B, ZNF487, ANKIB1, LINC01590, NAA16, S100A3, IFT46, PRR15, TLCD1, UQCRC2, STX3, ZNF174,
MED31, TMEM161B, E2F4, PARVG, ITGA5, ENPP3, CFAP70, NCF4, GLI3, SLC35B3, VPS8, ORC3, TRPC1, TCTN1, FEM1A, PMM1, WASF3, SELENOW, PTMA, SRRT, GCHFR, PTPN21, HSPD1, SEMA4C, LTBP1,
ZNF19, ANGPTL5, TNFRSF25, RPS6KA2, CXCL10, DZIP1L, FUNDC1, RAPGEF2, TEPSIN, PMS1, ZXDC, BACH1, ZNF581, P2RY1, CARD16, ZNF22-AS1, SIK2, ABL1, CTSF, SLC1A4, CTNNA1, MBIP, UFM1, DNAJC21, PAQR8,
C12orf57, LURAP1L, CCDC59, GANAB, POLDIP3, FAM178B, TSPAN8, DOCK3, EOMES, NBPF3, ZNF37A, KANSL1, LRRC58, SMIM19, ZNHIT1, BABAM2, TATDN2, WDR25, AMPD2, FAM13C, BCAP29, GTPBP10, CYTH4, PUS1, TTF1,
HERC4, PALMD, EIF3J, CNOT6L, ERCC1, BRD4, SHLD1, ATG3, SESN1, PATJ, KCMF1, LACTB, B9D1, NLGN2, ATXN1, SH2D3C, C2CD2, KLHL27, MPP3, TULP4, PAK3, BACE2, TLK2, HDHD5, SRGAP1,
CAPNS1, CEP128, LHX1, TFAM, GABRA6, FOXJ3, LAPTM4A, PDRG1, HSD11B2, INTS2, LIMS2, FSTL1, ARSB, INTU, ANKH, DGAT1, ZNF669, B3GLCT, ATF1, DNAAF9, GTPBP2, DPH2, SAMD14, WDSUB1, DUSP16,
PLAU, H4C4, WSB1, ISOC1, RBMS1, MYOZ1, FBXO34, MLXIP, YEATS4, NPM1, WDCP, POLM, MIPEP, LY75-CD302, CD180, TUBA8, ARHGAP5, TSPAN33, ASXL2, VPS13A, NIT1, CHERP, CCDC9B, PIK3CA, MYCT1,
ZNF708, MEGF9, GOT2, ADAMTS2, PHF12, ZMAT1, ALDH16A1, TCEAL3, YME1L1, TBC1D17, PRIMPOL, DAB2, NAB1, FBXL7, CLEC18A, GPNMB, COL17A1, PRKAG1, OGN, BICRA, ZNF554, PLXDC1, SLC22A23, N4BP2, TMEM38B,
COX15, SERINC4, SAC3D1, MKS1, SLC20A1, P3H1, MASTL, SLC29A3, PPP1R12B, ISCA2, TPX2, DOCK11, PITPNM1, USP10, ST3GAL5, SUGP1, ABHD14B, LIN54, DSN1, GPR3, CCDC178, ITPR3, FLT4, ZCCHC4, C18ORF21,
AMOT, ALKBH8, AFG2B, CD274, MALSU1, ZNF302, LRIG3, MKNK1, LSM4, LMOD3, F11R, MEF2C, EEF1AKMT1, FOXO4, SLC9B2, ZC3H6, ASGR1, CMTM8, ATP10A, TP53I3, KLRB1, WTAP, HOXB6, CD248, TCEA3,
CHTOP, TNFRSF21, IQCK, APBB1IP, TRIB1, RNF14, MTMR6, PAWR, TMEM129, SLC30A5, TAF9B, GUF1, DSEL, PNRC1, EID2, FBXO32, BDKRB2, SASH3, PTGER3, DNAJB5, SPSB1, SLC49A4, PITHD1, SFXN4, PKP4,
ATOSA, CHD1, RPL13, RNF216, EDN1, SLC9A2, NR4A3, USP47, DNAJC17, XIRP2, EIF4B, UBE2J1, RPL21, PCNX2, CLPX, RNF130, EPHA5, RPL35, MRPS24, KAT2B, ADM, HLX, ARFGAP2, CHN1, SOD2,
HILPDA, FBXL17, SERPINE1, FGF2, HOOK3, MLLT6, VEZT, HEG1, BTBD2, IL1RAP, THG1L, RUVBL1, IFT22, ALG3, ACSF2, PHF23, RPLP2, Q8N843, MFAP5, GFPT1, NPRL3, CADM4, NUP54, CDC37L1, CCT5,
JUP, TAB3, SDSL, CDK8, NACAD, PAQR6, CNIH3, TOPORS, DYNC1LI2, SFMBT2, MAN2A1, MTCL1, CCDC80, DCTD, FBRSL1, F8A2, NUP98, VGLL4, LRCH1, URGCP, JAG1, SURF1, SEPTIN8, SORBS2, CNOT6,
CARD9, PDP1, SCPEP1, PROC, RALB, NDUFB4, FAM78A, TBC1D25, HEXIM1, VMP1, ATP11B, VPS9D1, MAP7D1, H2BC17, MOB1B, ASPA, ARMCX2, KNL1, NAPB, NUDT1, BTAF1, PLXNB2, DZIP1, ALKAL2, EPB41L4B,
GARS1, HDDC3, PDCD11, HNRNPA1, CLDN11, ZNF281, ATG2A, BDP1, C11orf52, NOL9, HOMEZ, NGLY1, SENP6, CCDC86, LIMD2, PIGQ, RAC2, NAP1L2, NCOA1, TIMM10, TRA2A, EDRF1, MTIF3, AZIN1, GSC2,
PLEKHM1, ATP5MC3, ZNF664, CEP295, CUL4B, SAV1, ZBTB49, CKAP2, TET3, SLU7, TMOD2, FBXL2, EFCAB7, STEEP1, GLIS2, FMN1, RRAGD, CRK, TINAGL1, HECA, PCDHB7, NDUFS4, SOS2, PACRGL, ABRACL,
ADIPOQ, TMEM54, MRPS34, AXIN1, KCND3, ALG10B, SELENOM, BHLHE22, SAA1, KRI1, QARS, APOL3, ZNF223, ALG12, TADA3, TLX2, CCR5, PALLD, C8orf34, GPATCH2L, RABGGTA, TMF1, SELENOT, ATP5MJ, SPEF1,
CEP250, F8WDT6, FAM20A, PBK, ZNF491, GOLGA8K, TMEM242, MCOLN1, INHBA, TCEANC2, MTMR8, RFC1, DMXL1, CES2, PLXNA3, SLC41A1, KIAA0586, GRWD1, CCDC117, LRRC34, MAPKAPK2, ECHDC1, STAU2, NOLC1, INTS1,
TALDO1, SESN3, MOGAT3, MAP4K3, MAML3, SPON2, SEC61A1, KLHL24, GPR153, KRR1, MAGI3, IMPACT, PTDSS2, CD52, PLEKHG2, MARCHF8, PON2, XDH, ATG10, ASPRV1, PRDM15, BAIAP2L1, NUP214, ERG28, WDR43,
VPS29, MPHOSPH10, CFL2, USP53, BRD8, MS4A4A, PRPF39, UBR2, ATXN7L3, DOK1, SLFN11, KCTD10, ARSA, SUCO, ANP32B, ZNF197, DHX35, STK40, GPR15, ZNF440, SURF6, NUF2, SMIM15, ECHDC2, CLIP1,
CDKL5, TBP, RPA2, RNASEL, PDGFRL, METRN, LUC7L2, RCAN1, RNF8, ZZEF1, HOXA9, COX6A1, SLC16A5, IK, ATOH8, MAX, ZBED8L, CTSD, TXNIP, RBM12, GCSH, NUCB2, PLCB3, PRG4, CAT,
RWDD4, NUTF2, CADM2, LEPR, TIMM13, WEE1, RRBP1, HACL1, SOD1, SDC4, COQ9, RHOU, TMEM38A, ENOPH1, LRRN4CL, PRKG1, ATG4D, KRTAP4-7, RPL32, EDF1, GABPA, EMCN, UBE2E1, SSR2, HSPA2,
AKNA, PCID2, PPIH, GMPPA, TCEANC, LARP4B, ATP10B, U2AF1L4, TTLL5, SLC3A2, EEF1A2, KANSL3, SESN2, ARRDC5, GMCL1, ERO1A, LONP1, NLRC4, CD79A, MTHFSD, IL1R1, DUSP6, RCN1, EEF1B2, LRRC59,
ENO1, ACKR2, MS4A1, NENF, MYPOP, PLEKHA2, SLC25A39, SSR1, SUMF1, IRF1, C5, CACNB1, HDGFL2, RUSC2, RHBDD2, CLNS1A, CD300LG, KMT5A, DARS2, UGGT1, IFI44, ABHD10, IGF2R, DHRS2, CEP41,
ACADL, XPO1, CAD, H2AC8, REXO1, EPRS1, VIPAS39, SOX9, NFIL3, LAMTOR2, SP7, CIZ1, TDP2, CLK2, ZNF585A, PLEKHO2, SLC39A8, ITGB1BP1, KDM2A, RGMB, CYLD, CHRNB1, ST6GALNAC4, NOL8, FOXC2,
SDHD, ROBO1, TANK, GNPNAT1, PACSIN2, HS3ST2, UBASH3B, RFC4, CA4, SCP2, IKZF2, MAPK13, S100A11, LOXL2, TNNI3K, UPF3B, PAK2, CLCN4, ZBTB7B, MED15, PRR14, SSBP3, HK1, SNRNP48, DNAJC4,
SPR, SIRPB2, TSGA10, SIDT2, WAPL, NRBP2, TRIM6, SHE, ELOVL1, RDH5, TENM1, TBK1, PDCD5, SEMA6A, EDEM1, ZDHHC3, RBAK, HSD17B8, COQ8A, DPYSL2, CEP57, PRKCB, FAM133B, ZNF396, SLC35A5,
EDN3, RAB20, TNFRSF10C, RFC2, EHD4, ARHGAP22, GHR, COG1, NIPSNAP1, ADAP2, ERCC5, USE1, CD2BP2, GLYAT, CYP4V2, HMGXB3, SP140, TSPAN32, TM2D3, TBC1D15, AR, ATG7, GLG1, RIC1, OSR2,
H2AZ2, TMEM175, TYW5, TSPAN15, ACBD6, PRPH, CEP76, TSLIG3A, TNRC6A, RAE1, ENTPD4, NUDC, SHMT1, ANP32E, CITED2, ATP6V1C1, MYO1G, RGS6, CMAS, MTA2, UBN2, AP1S1, ARL4C, MAP1LC3C, VIL1,
AJUBA, AHCYL2, HDLBP, MTO1, CORO1C, UGDH, PSMG1, INSR, MAST3, MAP1LC3B2, NDUFA9, NAA60, CHRDL2, MMP9, APBB2, FCF1, PAM, CHD8, HMGB1, PLEKHA1, PTBP2, SERTAD2, SLC11A2, CIMAP1D, ASH1L,
CCT3, OGT, SLC2A4, REX1BD, DCAF7, IRF2, C11orf96, ROPN1, PHACTR4, ARF6, NOL12, PLAC8, JADE2, THBS4, GJA5, SLC10A6, EMC1, HORMAD1, AHCTF1, PTPRD, BCCIP, MGAT1, SCAF4, PCDHB14, IER5,
KRIT1, ELP2, DLGAP4, DEFA5, CHCHD4, TRAPPC3, TM9SF4, IFT140, NOC2L, TPR, COIL, PGAM2, GPSM1, MAP3K11, ZNF550, SLC25A26, ABHD17A, BAG2, ZNF326, ANAPC1, KCNIP2, PCDH7, EMC10, POP7, RAP1B,
SATL1, MEGF6, ZBED1, SLC1A5, DUSP14, SH3RF1, HSPB8, H1-10, ANKRD49, AKIRIN2, AKR7A2, CPVL, PRORP, SCNM1, OCIAD2, NOA1, LRRN4, CHSY1, LIMCH1, GOLGA7B, PEX7, ZBTB21, IQSEC3, SIPA1L1, SEL1L,
ADGRL2, SGPP1, PRXL2B, DEPP1, MDP1, MIEN1, STK11, ENPP2, RAB3IL1, MON1A, ZNF133, TIMM8B, AGFG1, CNP, LTO1, STYX, CMTR1, ZNF799, ABCC6, BTN2A1, CCL28, ERF, ZNF335, CASKIN2, ZNF845,
RPL23, ARHGEF2, LIMA1, ZNF44, MAGED2, MAL, KIF12, PALM2AKAP2, IRF3, UQCRB, CALB2, TAFAZZIN, H1-3, GTF2IRD1, RAP1GDS1, ATP7A, PRPS2, ALDH6A1, MAN1A1, SDHC, GPR27, PCCB, FEM1C, MYOZ2, FUT3,
CDC42SE1, RRP1, PIGX, ZFX, ETV1, AMY2A, CELF2, ZRANB2, MXD1, EFTUD2, ZNF30, TLE5, CCHCR1, RFT1, LIPE, PCDHB11, FLT3, LRRC39, ZNF528, ALAD, METTL27, MOSPD1, ARHGAP27, MPEG1, HEATR1,
AFMID, PRPF3, CHD2, ACER3, CARD6, AGTR1, CBS, ACVR2B, APBA1, ARF3, ASAH1, DNTTIP2, HDGFL3, EXOC6, LARGE1, NASP, PIEZO1, PIPOX, TNIP2, ZNF287, TMEM131, TTC23, FOXK1, SLC16A14, DYRK1A,
SNX2, PPP1R8, ABHD14A-ACY1, LAMC1, LDLRAD3, ZNF134, MT1E, ATXN2L, PLA2G15, LAMB2, TMPPE, ERMAP, PPL, GASK1A, CGNL1, G2E3, PRKRIP1, SERF1A, PODN, CA1, UBOX5, MRPL22, RBM12B-AS1, RNF144B, MLLT3,
BHLHE41, VSTM2A, TRIM24, EVC, PDGFD, NDUFB6, PSMG4, HSPE1, ORMDL3, RBL2, BBS10, FILIP1L, EPHB6, ANXA4, GMPR, SLC25A27, ZNF416, HVCN1, IL17RC, ESRRA, SPRY2, VDAC1, TMEM204, IDO1, GTF2B,
PSMB2, ANKRD30B, FLNC, MSTO1, IPO4, PBX2, SF3B5, FKBP14, HNRNPH1, TBC1D8, MT1M, SNAP29, MRFAP1L1, PSEN1, UBA6, POU2F1, DIS3L2, SLC25A32, RHOF, BRD7, MAST4, GLDN, TMEM219, AQP9, DAZAP2,
ROBO4, SMUG1, AGR2, STRN4, CCDC69, SRSF9, SELENOK, NECAB1, SEPTIN9, RXYLT1, MMUT, DCUN1D5, KCTD3, EN1, NCK1, PCGF6, ZBED4, APPL1, EFL1, ACBD3, GSTT2, BIN2, RAB40B, BABAM1, PHC2,
ANO1, RAMAC, PNMA8B, NBEAL1, TAF13, TRMT1, MIEF2, LTAP1, NKX6-1, ASPH, ZDHHC9, ABI3, TYROBP, DCTN5, FBXL12, SLC3A1, SLC25A3, SKIC3, FBXO4, TAF1B, RNF141, H2BC18, USF2, YWHAG, TAF7L,
IKZF5, OSGEPL1, SKIL, CDKN2B, RCC1L, MDFI, MARK3, HAS2, LETMD1, ITPA, NFIB, IVNS1ABP, SNCA, SLC46A2, EVI2A, PEX12, NMRAL1, KLF1, LYSMD1, PPP2R5A, ANKAR, COL4A1, ZNF3, IRAK3, TCERG1

Gene list: Adipose_tissue
